# Cough headache

Organism: Homo sapiens
Source: Enrichr library Rare Diseases AutoRIF ARCHS4 Predictions
Set type: genes associated with a disease
Resource: https://amp.pharm.mssm.edu/geneshot/

Genes (200):
A1CF, AADAC, ABCB11, ABCB4, ABCC6, ABCG5, ABCG8, ACAA1, ACOT12, ACOX2, ACSM2A, ACSM2B, ACSM5, ADH1A, ADH1B, ADH1C, ADH4, ADH6, AFM, AGT, AGXT, AGXT2, AKR1C4, ALB, ALDH1L1,
ALDH2, ALDH4A1, AMBP, ANG, ANGPTL3, AOX1, APCS, APOA5, APOC1, APOC2, APOC3, APOC4-APOC2, APOF, APOH, ARG1, ARHGEF10L, ASGR1, ASGR2, BAAT, BHMT2, C1orf115, C1S, C2, C2orf72, C3,
C3P1, C4A, C4B, C4BPA, C5, C6, C8A, C8B, C9, CES1, CFB, CFH, CFHR1, CFHR2, CFHR3, CFHR4, CFHR5, CFI, CPB2, CREB3L3, CYP27A1, CYP2A6, CYP2C18, CYP2C8, CYP2C9,
CYP2D6, CYP2E1, CYP4A11, CYP4A22, CYP4F2, CYP8B1, DPYS, EHHADH, ENTPD5, EPHX1, F11, F12, F13B, F2, F5, F7, F9, FGA, FGB, FGG, FGL1, FMO3, FMO5, FTCD, G6PC1,
GATM, GBP7, GCKR, GJB1, GLYAT, GLYCTK, GPT, GYS2, H6PD, HAO1, HAO2, HGD, HGFAC, HNF4A, HP, HPD, HPN, HPR, HPX, HRG, HSD17B6, IGFALS, INHBC, ITIH1, ITIH2,
ITIH3, ITIH4, KHK, KNG1, LDHD, MAOB, MASP2, MAT1A, MBL2, MLXIPL, MST1, MTARC2, MTND4P20, NAT2, NR1H4, NR1I2, NUCB1, OAF, ORM1, ORM2, OTC, PAH, PC, PCK1, PCK2,
PCSK6, PGLYRP2, PIPOX, PLG, PLGLB2, PON1, POR, PROC, PRODH2, RBP4, RGN, RP4-608O15.3, RP5-966M1.6, SAA4, SDS, SEC16B, SELENOP, SERPINA1, SERPINA11, SERPINA4, SERPINA7, SERPINC1, SERPIND1, SERPINF2, SERPING1,
SLC10A1, SLC22A1, SLC22A7, SLC25A47, SLC28A1, SLC2A2, SLC38A3, SLC66A2, SLCO1B1, SLCO2B1, TAT, TDO2, TF, TM4SF5, TMBIM1, TMEM176A, TMPRSS6, TMT1A, UGT1A4, UGT2B10, UGT2B4, UGT2B7, UROC1, VNN1, VTN
